regulation of stress-activated MAPK cascade (GO:0032872)
Mus musculus, miEAA, GO Annotations indirect mature

microRNAs (42):
mmu-miR-10b-5p, mmu-miR-758-3p, mmu-miR-129-2-3p, mmu-miR-467f, mmu-miR-706, mmu-miR-3090-3p, mmu-miR-466i-3p, mmu-miR-3102-3p, mmu-miR-297b-3p, mmu-miR-1955-5p, mmu-miR-1896, mmu-miR-466d-3p, mmu-miR-15a-5p, mmu-miR-3082-5p, mmu-miR-139-5p, mmu-miR-129-5p, mmu-miR-465a-5p, mmu-miR-181a-5p, mmu-miR-465b-5p, mmu-miR-340-5p, mmu-miR-339-5p, mmu-miR-155-5p, mmu-miR-669m-3p, mmu-miR-466n-3p, mmu-miR-5113,
mmu-miR-3064-5p, mmu-miR-466a-3p, mmu-miR-877-5p, mmu-miR-342-3p, mmu-miR-136-5p, mmu-miR-23b-3p, mmu-miR-23a-3p, mmu-miR-3085-3p, mmu-miR-466e-3p, mmu-miR-378a-3p, mmu-miR-324-3p, mmu-miR-467g, mmu-miR-465c-5p, mmu-miR-665-3p, mmu-miR-129-1-3p, mmu-miR-433-3p, mmu-miR-10a-5p
